ZBED5 (zinc finger BED-type containing 5)
Homo sapiens, ChEA3 tissue library, adipose

Content: genes co-expressed with the factor in samples of this tissue

Co-expressed genes (300):
IKZF5, ZSCAN26, ARL14EP, KRABD5, PRPF39, CCDC39, ZRANB2, DCUN1D4, SNAP23, MIS18BP1, TIA1, SLC35A3, WHAMMP2, NR2C1, THAP5, MFSD8, PAN3, CCDC82, TRMT13, C11orf58, REV1, DAPP1, CEP57, EXOC1, ANKRD49,
PAXBP1, PEX1, ARGLU1, FBXO3, ZNF224, RBM26, GABPA, ZBTB1, ZDHHC17, FBXL3, PCMTD2, SRSF11, SNRNP48, ZNF84, PRKACB, ZNF449, TRIM33, CDC42SE2, PPP2R5C, ANAPC4, PLEKHF2, CEP120, SF3B1, SEPSECS, RP11-488L18.4,
ZMYM6, CCNT2, NUP43, RRN3P1, CARD8, OTUD1, COX11, TTC14, OXR1, HSD17B11, EPM2AIP1, CNOT7, ABHD18, RNF146, ZNF441, ZNF700, TTC32, ZNF655, CGGBP1, ORMDL1, ATG14, KLRA1P, LUC7L3, HAUS3, CREBZF,
PNRC2, UFL1, ZNF33A, PSEN1, FAR1, USPL1, BNIP2, PNISR, DNAJB14, METTL14, ANGEL2, FHIP2A, SENP6, TENT2, ZNF600, CRBN, G2E3, NOVA1, WSB1, PGGT1B, CAPZA2, ETNK1, ZMAT1, PCMTD1, RP11-437B10.1,
CASD1, ZNF211, FCHO2, HMG20A, RMP64, ZDHHC6, CFAP44, THAP12, ZNF678, ZNF354C, DYNC1LI2, TUBE1, LRRC39, PRKAA1, CLK1, ATG5, CD46, ETAA1, AC069282.6, TMEM168, IQCB1, SEPTIN2, CCDC14, ZNF10, ZNF25,
ZNF24, PCNP, ZNF83, TLCD4-RWDD3, SENP7, FANCL, TTC33, PKN2, DENND6A, DCP2, MOB1A, FAM149B1, KATNBL1, PRP4K, TLR10, CTDSPL2, STX7, PPWD1, SS18, RAB18, SKAP2, MYSM1, AGTPBP1, ALG10B, OGFRL1,
CEP44, SMAD4, RAB33B, NAB1, SACM1L, ZNF540, THOC1, PHTF2, RNF170, ERCC5, ZNF615, ZNF12, UBXN4, ABCA11P, RYK, DDX17, SLC25A36, YTHDC2, PDP1, RASA2, ARL8B, GATAD1, TEX21P, HMGB1, LUC7L2,
EML1, ZDHHC21, PDCD6IP, ZNF350, TMX3, IRAK4, ZBTB14, PLSCR4, BDH2, POLI, ASB8, TARBP1, TAF9B, ZNF181, CPSF6, IRAG2, SLU7, SH3BGRL, KRABD4, CYP4F3, TDP2, ZNF736, NAA16, PPP4R1L, ZBTB33,
VCPKMT, RBM5, AP1S2, ATF2, ADAT2, MARCHF7, CTSO, THUMPD1, ERMARD, DMTF1, TMEM167B, MSL3, SELENOP, SAXO6, USP49, GPBP1, SPOPL, HMGN4, PRPF38B, CMPK1, ZNF75D, HYCC2, SASS6, EIF2B1, GPBP1L1,
ZBTB44, PHF10, SPIN3, RIMKLB, CCDC18, FYRD1, RBM43, NEK3, ZNF529, PDE6C, MED12L, TBC1D15, ANO5, TBCEL, SLC25A40, ZNF682, ZBTB26, BTAF1, ANKRD20A17P, TSNAX, RAD17, CMTR2, MATR3, PHIP, CRYGS,
RAP2C, FPGT-TNNI3K, RNF13, RBM39, ANKRD10, NUDT12, LRRCC1, LIMA1, ZNF326, S100PBP, SH3YL1, CBLL1, UACA, SLTM, CBR4, RP11-278C7.1, ZNF182, LEPROT, GNAQ, ARHGAP19, PAPOLA, ZNF680, VAMP4, ZNF266, CREBL2,
FPGT, SREK1IP1, ST13, KLHDC1, LARP7, CCDC191, IREB2, CLEC2B, FGFR1OP2, RICTOR, SERINC1, UFM1, RBM3, MYNN, ANKRA2, ATP6V1C1, VHL, OTUD6B, PIP4P2, LBR, NUP54, RNPC3, ZNF230, GALC, RSRP1
